obstructive sleep apnea
Caenorhabditis elegans, Alliance of Genome Resources disease annotations

A sleep apnea that is characterized by repeated collapse and obstruction of the upper airway during sleep, which results in reduced airflow (hypopnea) or complete airflow cessation (apnea), oxygen desaturation, and arousals from sleep.

Identifier: DOID:0050848
Synonyms: obstructive sleep apneas; obstructive sleep apnea syndrome; OSAHS; Sleep Apnea Hypopnea Syndrome; upper airway resistance sleep apnea syndrome
Parent terms: is a sleep apnea
Evidence codes: IEA electronic annotation

Associated genes (35):
- acn-1 (Inactive angiotensin-converting enzyme-related protein): implicated via orthology, IEA based on ACE (Hsa) | marker via orthology, IEA based on Ace (Rno)
- ador-1 (G-protein coupled receptors family 1 profile domain-containing protein): implicated via orthology, IEA based on Adora1 (Rno)
- apl-1 (Amyloid-beta-like protein): marker via orthology, IEA based on APP (Hsa)
- C05C9.1 (BPI2 domain-containing protein): marker via orthology, IEA based on LBP (Hsa)
- C06E8.5 (Lipid-binding serum glycoprotein C-terminal domain-containing protein): marker via orthology, IEA based on LBP (Hsa)
- C32B5.7 (Peptidase C1A papain C-terminal domain-containing protein): marker via orthology, IEA based on CTSS (Hsa)
- C55C3.1 (BPI2 domain-containing protein): marker via orthology, IEA based on LBP (Hsa)
- cnp-2 (Calcineurin-interacting protein 2): marker via orthology, IEA based on MUC1 (Hsa)
- daf-12 (Nuclear hormone receptor HR3;Nuclear hormone receptor family member daf-12): implicated via orthology, IEA based on VDR (Hsa)
- dbl-1 (Protein dbl-1): implicated via orthology, IEA based on Bmp7 (Mmu)
- F01G10.10 (BPI2 domain-containing protein): marker via orthology, IEA based on LBP (Hsa)
- glb-14 (Globin domain-containing protein): implicated via orthology, IEA based on HBB (Hsa)
- glb-34 (Globin domain-containing protein): implicated via orthology, IEA based on HBB (Hsa)
- K03B8.6 (uncharacterized protein): implicated via orthology, IEA based on MMP9 (Hsa) | marker via orthology, IEA based on MMP9 (Hsa)
- mod-5 (Transporter): implicated via orthology, IEA based on SLC6A4 (Hsa)
- nhr-48 (Nuclear hormone receptor family member nhr-48;Nuclear receptor domain-containing protein): implicated via orthology, IEA based on VDR (Hsa)
- paf-1 (1-alkyl-2-acetylglycerophosphocholine esterase): marker via orthology, IEA based on PLA2G7 (Hsa)
- paf-2 (Platelet-activating factor acetylhydrolase homolog 2): marker via orthology, IEA based on PLA2G7 (Hsa)
- pgp-1 (Multidrug resistance protein pgp-1): marker via orthology, IEA based on Abcb1b (Rno)
- pgp-12 (P-GlycoProtein related): marker via orthology, IEA based on Abcb1b (Rno)
- pgp-14 (P-glycoprotein 14): marker via orthology, IEA based on Abcb1b (Rno)
- pgp-2 (ABC-type xenobiotic transporter): marker via orthology, IEA based on Abcb1b (Rno)
- pgp-3 (Multidrug resistance protein pgp-3): marker via orthology, IEA based on Abcb1b (Rno)
- pgp-4 (P-GlycoProtein related): marker via orthology, IEA based on Abcb1b (Rno)
- pgp-5 (P-GlycoProtein related): marker via orthology, IEA based on Abcb1b (Rno)
- pgp-6 (P-GlycoProtein related): marker via orthology, IEA based on Abcb1b (Rno)
- pgp-7 (P-GlycoProtein related): marker via orthology, IEA based on Abcb1b (Rno)
- pgp-8 (P-GlycoProtein related): marker via orthology, IEA based on Abcb1b (Rno)
- pgp-9 (P-GlycoProtein related): marker via orthology, IEA based on Abcb1b (Rno)
- srp-2 (Serpin domain-containing protein): marker via orthology, IEA based on SERPINE1 (Hsa)
- srp-8 (Serpin domain-containing protein): marker via orthology, IEA based on SERPINE1 (Hsa)
- T19C3.5 (LBP/BPI/CETP family protein): marker via orthology, IEA based on LBP (Hsa)
- tdp-1 (Tar DNA-binding protein homolog 1): marker via orthology, IEA based on TARDBP (Hsa)
- tig-2 (TGF-beta family profile domain-containing protein): implicated via orthology, IEA based on Bmp7 (Mmu)
- Y46B2A.3 (Fibrinogen C-terminal domain-containing protein): marker via orthology, IEA based on MUC1 (Hsa)
